# DG(14:1n5/0:0/18:1n7)

Organism: Homo sapiens
Source: Harmonizome dataset HMDB Metabolites of Enzymes
Set type: metabolite
Association: protein-metabolite associations by manual literature curation
Measurement: association by literature curation

Genes (108):
ARHGEF2, PLCB3, CDC42BPB, MYO9B, AWAT1, MOGAT3, PNPLA2, PLCZ1, PLCB4, CDS1, DGKK, PNPLA4, PNLIPRP1, DGAT1, DGKD, MOGAT2, PNLIP, CEL, RAF1, PLCE1, CDS2, LIPG, DGKH, RASGRP1, KSR2,
PRKCQ, DGKQ, PRKD2, DGKI, CDIPT, LIPE, PLCB2, BRAF, CHPT1, DAGLB, GAL3ST1, ROCK1, PRKCE, UNC13B, PLPP3, UNC13A, VAV2, VAV3, PLPP1, PCYT1A, DEF8, RASGRP2, PLEKHM3, DAGLA, MOGAT1,
PLCD1, RASSF1, DGAT2, DGKB, PRKD1, ROCK2, LIPC, DGKE, PNLIPRP2, PRKD3, PRKCH, PLCH1, PLEKHM1, PLCH2, PITPNM1, PRKCG, PRKCA, TRPC6, PNPLA3, LIPF, UNC13C, PLPP2, ARHGEF28, AKAP13, TRPC3,
CDC42BPA, SGMS2, RASGRP4, PRKCB, TRPC7, TNS2, PLCG1, PRKCD, DGKA, PRKCI, AWAT2, PNLIPRP3, LPL, DGAT2L6, ARAF, KSR1, ARHGAP45, PLCB1, CDC42BPG, AGK, RAPGEF2, PLCD4, PLCD3, CIT, PGS1,
SGMS1, PLCG2, STAC3, GMIP, DGKG, SLC27A1, ARHGAP29, PRKCZ

Link: http://www.hmdb.ca/metabolites/HMDB56136
